# antigen processing and presentation of peptide or polysaccharide antigen via MHC class II

Organism: Bos taurus
Source: Gene Ontology annotations
Aspect: biological process
Evidence codes: IEA electronic annotation

The process in which an antigen-presenting cell expresses antigen (peptide or polysaccharide) on its cell surface in association with an MHC class II protein complex.

Genes annotated directly (1):
- BOLA-DRA (major histocompatibility complex, class II, DR alpha): involved in, IEA

Further genes annotated to more specific terms (15):
LGMN, A0A3Q1LT19, BOLA-DRB2, BOLA-DQB1, ARL8B, CTSS, BOLA-DMB, BOLA-DRB3, MARCHF8, BOLA-DQA2, F1MUR8, B2M, G5E5T5, PIKFYVE, BOLA-DOA

Identifier: GO:0002504
Synonyms: peptide or polysaccharide antigen processing and presentation of via MHC class II
Parent terms: is a antigen processing and presentation
Child terms with annotated genes: antigen processing and presentation of peptide antigen via MHC class II (15); antigen processing and presentation of polysaccharide antigen via MHC class II (1)
